Gene set: common myeloid progenitor
Species: Mus musculus
Database: Enrichr library Mouse Gene Atlas
Set type: genes expressed above or below average in a tissue or tissue sample
Resource: http://biogps.org/downloads/

Genes (80):
- 1700023H06Rik (RIKEN cDNA 1700023H06 gene)
- 1810019N24Rik (RIKEN cDNA 1810019N24 gene)
- 2810019C22Rik (RIKEN cDNA 2810019C22 gene)
- 2810403G07Rik (RIKEN cDNA 2810403G07 gene)
- 4930456K20Rik (RIKEN cDNA 4930456K20 gene)
- 4930470H14Rik (RIKEN cDNA 4930470H14 gene)
- 4930503B20Rik
- 4930519L02Rik (RIKEN cDNA 4930519L02 gene)
- 4933407A17Rik (RIKEN cDNA 4933407A17 gene)
- 4933436P19Rik (RIKEN cDNA 4933436P19 gene)
- 5430414B19Rik (RIKEN cDNA 5430414B19 gene)
- 6820402A03Rik (RIKEN cDNA 6820402A03 gene)
- 9430037O13Rik (RIKEN cDNA 9430037O13 gene)
- 9530046B11Rik (RIKEN cDNA 9530046B11 gene)
- A030001D16Rik (RIKEN cDNA A030001D16 gene)
- Abcf1 (ATP-binding cassette, sub-family F member 1)
- AI746446 (expressed sequence AI746446)
- Akap13 (A kinase anchor protein 13)
- Anks1 (ankyrin repeat and SAM domain containing 1)
- Asb16 (ankyrin repeat and SOCS box-containing 16)
- AU015558 (expressed sequence AU015558)
- B130020M22RIK
- BC027344
- BC031781
- BC035044 (cDNA sequence BC035044)
- Bex6 (brain expressed family member 6)
- Bnip2 (BCL2/adenovirus E1B interacting protein 2)
- Btnl9 (butyrophilin-like 9)
- Cbx5 (chromobox 5)
- Cdc26 (cell division cycle 26)
- Cdk6 (cyclin dependent kinase 6)
- Cebpz (CCAAT/enhancer binding protein zeta)
- Cenpk (centromere protein K)
- Chek1 (checkpoint kinase 1)
- Cmc1 (C-X9-C motif containing 1)
- Dclk2 (doublecortin-like kinase 2)
- Dhrs7b (dehydrogenase/reductase 7B)
- Dnmt3b (DNA methyltransferase 3B)
- Drp2 (dystrophin related protein 2)
- Dtl (denticleless E3 ubiquitin protein ligase)
- Efl1 (elongation factor like GTPase 1)
- Elp3 (elongator acetyltransferase complex subunit 3)
- Exo1 (exonuclease 1)
- Eya1 (EYA transcriptional coactivator and phosphatase 1)
- Fancm (Fanconi anemia, complementation group M)
- Frat2 (frequently rearranged in advanced T cell lymphomas 2)
- Fut7 (fucosyltransferase 7)
- Gm2629 (predicted gene 2629)
- Gm3604 (predicted gene 3604)
- Hdhd2 (haloacid dehalogenase-like hydrolase domain containing 2)
- Hira (histone cell cycle regulator)
- Impa2 (inositol monophosphatase 2)
- Kcna1 (potassium voltage-gated channel, shaker-related subfamily, member 1)
- Macroh2a1 (macroH2A.1 histone)
- Mc5r (melanocortin 5 receptor)
- Nars2 (asparaginyl-tRNA synthetase 2 (mitochondrial)(putative))
- Ntpcr (nucleoside-triphosphatase, cancer-related)
- Obi1 (ORC ubiquitin ligase 1)
- Otos (otospiralin)
- Pik3cd (phosphatidylinositol-4,5-bisphosphate 3-kinase catalytic subunit delta)
- Pla2g6 (phospholipase A2, group VI)
- Pum3 (pumilio RNA-binding family member 3)
- Rnf220 (ring finger protein 220)
- Rpusd2 (RNA pseudouridylate synthase domain containing 2)
- Sarm1 (sterile alpha and HEAT/Armadillo motif containing 1)
- Selp (selectin, platelet)
- SIGLEC5
- Slc22a3 (solute carrier family 22 (organic cation transporter), member 3)
- Snrnp48 (small nuclear ribonucleoprotein 48 (U11/U12))
- Tmprss3 (transmembrane protease, serine 3)
- Tra2b (transformer 2 beta)
- Trav13-5 (T cell receptor alpha variable 13-5)
- Trim43a (tripartite motif-containing 43A)
- Trp53rkb (transformation related protein 53 regulating kinase B)
- Umps (uridine monophosphate synthetase)
- Uty (ubiquitously transcribed tetratricopeptide repeat containing, Y-linked)
- Xpo1 (exportin 1)
- Zfp1008 (zinc finger protein 1008)
- Zfp128 (zinc finger protein 128)
- Zfp422 (zinc finger protein 422)
